Organism: Rattus norvegicus
Source: SMPDB, Enrichment Map gene sets
Note: members projected from human orthologs

Genes (19):
Msmo1 Cyp51 Ggps1 Fdps Sc5d Tm7sf2 Lss Soat1 Hmgcr Dhcr24 Mvd Lipa Hsd17b7 Acat2 Fdft1 Pmvk Ebp Sqle Idi1

Pathway: Cholesteryl Ester Storage Disease
Identifier: SMP0000508
